Organism: Mus musculus
Source: miEAA, GO Annotations indirect mature

microRNAs (4):
mmu-miR-26a-5p, mmu-miR-9-5p, mmu-miR-181a-5p, mmu-miR-7578

microRNA set: positive regulation of glomerular metanephric mesangial cell proliferation (GO:0072303)
